Organism: Homo sapiens
Source: Harmonizome dataset DISEASES Text-mining Gene-Disease Association Evidence Scores
Set type: disease
Association: gene-disease associations from automated text-mining of biomedical literature
Measurement: association by text-mining

Genes (37):
RPGRIP1L SRD5A3 GNRH1 CYP19A1 HSD17B3 AURKAIP1 KHDRBS3 SULT2A1 ESR2 AR SLC4A4 CEP290 HSD17B6 CRLF1 SRD5A2 NCOA1 AMELY SHBG SRY AMELX HSD17B1P1 DCXR HSD3B1 NR0B1 BDNF
AGO2 SOX9 ERAS POMC AHR PGR CBS PPIG GHRH SST ITGA2 LTF

Gene set: gender identity disorder
A disease of mental health that involves a conflict between a person's actual physical gender and the gender that person identifies himself or herself as. (Human Disease Ontology, DOID_1234)
